# PMC3668636-cddis201384x7.xls-down-regulated Genes SK-N-AS-Unnamed 5

Organism: Homo sapiens
Source: Enrichr library Rummagene signatures
Set type: gene sets mined from supplementary tables of open-access papers
Resource: https://rummagene.com/

Labelled down (860):
RBP1, FBLN2, ABCF1, DKK3, ZNF385B, DTNBP1, ARHGEF26, KIFC1, BEND4, OXTR, FAM8A1, GPX6, CHMP1B, HNRNPA3, HOXB3, ANK2, CERS3, RNF17, SPOCK1, NCAM1, ZNF160, LZTS1, SALL1, ZNF770, COL5A2,
IGFBPL1, CUL7, GRAP, KRT77, CCDC171, CHRFAM7A, RFX3, ACOX2, NPPC, CHST7, NRCAM, DOP1B, SEMA3E, NEBL, HRK, CDH24, OSBPL6, LSM14A, MAGEA2, HSD17B8, SUMO1, PLCB1, INSM2, SMCO4, HCN1,
LGSN, COL19A1, MAGEA3, PDE5A, FKBP1B, NKAPD1, SH3BGRL2, SCEL, CEACAM1, TPRG1, GUCY1A1, OTX1, CLDN12, BAALC, SCN11A, SCHIP1, INSM1, GPC2, SOCS2, TRIM31, SLC38A3, MAN1C1, KLK13, CCDC121, PLAC1,
GGT5, MYL6, LDB2, TESC, MPDZ, H4C11, AARSD1, SH3RF3, SUN5, H4C9, NEDD9, SLC2A2, TMEM14EP, EQTN, GKAP1, KRT8, PROSER2, ZDHHC22, RIMS3, DDIT4L, SBSPON, ABLIM1, FXYD6P3, ADGRA1, GIMAP6,
NTNG1, DLC1, GDNF, LMCD1, DCX, LGALSL, JAZF1, HK2, HBE1, CGNL1, SLC35F1, EDNRB, SOWAHC, MYBL1, IGFBP2, DUSP8, MGAT4A, H4C8, LDHB, ZPLD1, KIF6, OR11G2, CTH, ULBP3, RADX,
TRPA1, FRAS1, PGF, CEACAM6, BLOC1S5, HPS1, PAK1IP1, KIF19, MED12L, DEF6, OR1A1, BICRAL, IZUMO1, SLAIN1, NAA15, EHMT2, TRIM36, ANO1, SLC14A1, ISYNA1, SERPING1, TUBB, DNALI1, PTK7, MRAS,
HOXB4, ZNF367, MAGEA6, NSG2, SLC17A8, ISLR, EGFL8, GLDN, NHS, ERBB4, PMEL, SOX4, RIMS4, RNASEL, SPTLC3, SLC25A13, NOL7, IMPA2, IRX5, CD96, SORCS2, IGF2, TEK, ARHGEF39, KDM1B,
REEP1, ODAD2, EBF3, BTN2A2, PARD6G, PMAIP1, CDYL, DRC11, SEMA6A, PBX2, GDF1, ARHGAP9, KLF13, BMP4, DQX1, CHD7, OCA2, ZNF143, FBP2, LSAMP, RUNX3, DYNC1I1, ZSCAN18, ENO1, MRPL2,
PTPRT, KCNB2, OPRM1, C1QL3, ENOX1, LRRC17, HHIP, FGF1, FUT1, ROR2, DLX5, ROBO1, GNAZ, PKP2, CENPV, TBX15, PLD5, CHRNA1, ULBP2, HOXC10, H2BC5, CTNNA3, EYA1, SLC46A3, TTC9,
GFOD1, EMX1, EEF1E1, SOWAHA, GALNT16, ECI2, KIF21A, FARS2, SYT1, JARID2, MAGEA12, CCNJL, H4C1, MBD2, NAT8B, MFHAS1, SELP, ZNF347, ADAM22, TMPRSS12, PAG1, LINGO2, HEPACAM, RELN, TECTB,
ASNS, NR2F1, RNF112, CD200, SCG3, MAGEA10, PPEF1, SLIT2, H4C6, SLC25A40, RECK, KCNE4, RAPGEF5, HLA-DQB1, VASH1, GPR160, H4C4, NRTN, PCDHAC2, AGBL5, NANOS1, SIX1, TMEM14C, CNBP, MAGEA9,
NELL2, WRNIP1, ULBP1, CSF3, POLR1H, LGI1, CUX2, GK5, H4C2, DHPS, SLC29A1, RALGAPA2, RYR2, BNC2, BUB3, MIB1, CDKN2D, TMEFF1, PDLIM3, IL15, FGA, FLI1, FNDC5, TIMM50, SUSD2,
H4C15, C1QTNF3, TMEM190, ADCYAP1, POU2F1, PELI2, PHACTR1, GMDS, PNMA2, MTARC1, GNRHR, VGLL2, TMEM178A, GPR82, ARHGEF28, TSACC, ACVR2B, SCGN, EPHA6, ADAMTSL2, CLGN, MFAP2, GDF10, GABRA3, NEUROD1,
CYP2A7, FAM163A, BCL11A, USP51, RTKN2, LRRK2, ADCY1, H4C12, TIAM2, RASGRP1, MYCLP1, MAGEA2B, IL17RD, EDN3, DLGAP2, NRG3, PRR3, H4C16, POPDC3, FLOT1, EPB41L4A, IRS2, PSG9, TMEM45B, KYNU,
CYGB, CHRM2, ADAMTS2, PRKCQ, CD177, TUBB2B, CXADR, SRCIN1, HDAC9, OR4C46, SIDT1, KCNC1, INKA2, TRHDE, RIMKLA, FRMPD4, HOXC8, SPATS1, OTOP1, DLK1, SMOC1, MAGI1, CRABP1, ECEL1, ALK,
HCLS1, FXYD6, MLXIPL, SMYD1, KCNJ8, SLIT3, ENG, DNPH1, MYO5C, HS6ST2, TTC29, LSM14B, ZNF322, SLC5A10, LBR, RBM20, BEX1, CPE, SPSB4, ATXN1, ARAP3, EXOC6, TBX1, SOX9, GNAO1,
RNF122, BRI3BP, GABRD, DACH1, CDKL2, MAGEA11, PXMP4, NACC1, DLX6, SKP2, FNBP1L, GLI3, H2BC26, TCF12, RFLNB, NOX4, NFE2L3, SLC2A4, CEP152, CD24, PCDH17, GRAMD1C, SDC1, UCMA, PLA2G3,
SGIP1, ZNF665, DICER1, LYRM4, PRM2, PDK1, ATP8A1, BRINP3, TMEM169, SOX8, POU2F3, CDKN1B, CARMIL1, NEUROD4, RGMB, PHF21B, MMD2, PSTPIP1, ZNF775, CATSPER3, P3H2, SLC17A1, GNAS, CXCR4, ELAVL3,
RAB11FIP4, VLDLR, FBP1, KALRN, RALGPS2, E2F3, OTUD3, IQGAP2, MEX3D, RIN2, PHYHD1, CCDC167, CSPG5, WASF3, MUC19, KCNH7, RAB26, ZNF585A, SYNE2, TRIM10, ADRA2C, BTN2A3P, FANCA, SLC6A2, CTSL,
PHOX2B, GALNT12, GNG8, AP1S2, CACNA2D2, NYNRIN, EIF3A, SATB1, MYLIP, NELL1, NPTX2, RFX4, CD38, SRRM4, RBM24, H4C14, PHLDB3, CNTNAP2, KCNJ11, CPA1, NUP210, ZNF704, MYB, IGDCC3, FCN1,
CILP, RFLNA, XKR5, TMEM147, GDAP1L1, SEPTIN11, MERTK, ABCC8, ID4, ANGPT1, EMP2, RAB6B, USP18, SH2D3C, CYTIP, NEUROD2, RNF150, COL8A1, KIF1A, STARD9, HIVEP3, ARRDC3, PCDHGB2, CELF2, LYPD3,
FKBP5, ADGRB3, MSMB, PCDHB11, NKD1, ADAMTS4, TMEM14DP, NGFR, NOAZFP, CDKAL1, IGSF10, EFNB2, RFTN2, TAGLN3, PTER, ARSI, DONSON, NAT8, ACVRL1, NAV2, YPEL1, PSIP1, FCN2, INSR, CBX1,
AXIN2, ARHGAP24, RAB3IP, PTGES3L-AARSD1, GMNN, PCDHGB6, GAB4, H3C15, TP73, CCDC88A, SNCAIP, ODAM, HOXD8, ZC3H6, MCAM, CNKSR3, TG, PSG1, PHACTR3, LPAR6, PSG6, MS4A12, ERFE, RIOK1, ELF1,
DMD, NUCLEOLIN, ELF2, DDC, S100B, MPPED2, GPR176, SPAG1, NUDT3, MFAP4, P2RY12, PCDH20, CLIC4, AHCTF1, NKAIN1, ELMOD2, WNT5B, EPS15, TNFRSF19, TULP4, BRF1, ZNF821, ADAMTS5, KSR1, NRXN1,
NINJ2, FREM1, ENPP4, NOTCH4, CENPP, TSPAN15, OR2W1, PAIP2B, FGL1, PCDH18, KCNC3, FZD1, RGS16, CCM2L, GABRP, CEACAM7, PSG8, GBX2, RANBP9, SIRT5, HNRNPU, CHGB, PITX1, UBA2, RNF182,
ABTB3, GRAPL, FRMPD1, PPFIBP2, ANP32B, PCGF1, RBMS3, MAPK14, MKRN3, ATF4, ACOT13, H3C14, SCOC, GRIA2, CAMK2B, EGFLAM, AHNAK, CBFA2T2, GPR20, SPATA18, PTN, DLG2, CHRNA7, H1-0, TMEFF2,
PRDM12, HHATL, CITED4, FUBP1, TWIST1, FAM78A, LDB3, DXO, JDP2, SMIM3, TIMP3, SLC6A19, PSG3, CHGA, MSANTD3-TMEFF1, ST8SIA2, FUBP3, RSPO2, GORASP2, ADAMTS19, SLC7A13, ATP2B3, RHBDL3, TCF15, SNRNP48,
SLC18A3, ERC2, MSRB3, ATAD2, ZNF488, FMOD, APOBEC2, NCKAP5, UCP2, BEX2, TBC1D9, PCDHB12, PRICKLE1, LRAT, USH1C, TSHZ3, PTPRO, LRRTM1, GATA6, RAD23A, HES6, BTN2A1, SORCS1, SINHCAF, ARL4D,
MAGEA4, ZNF585B, MID2, H4C13, HABP2, TRDN, DIAPH2, KLF14, RFWD3, ZFPM2, ERG, TMEM14B, PLCE1, ATP1B1, HLA-DQB2, H4C3, EYA4, DPYSL5, ACKR3, CD9, NEK3, ARID3B, TMEM255A, VEGFD, WNT3A,
MAGEA1, PXDC1, H4C5, POPDC2, ZDHHC13, TCF7L1, TNS3, SPECC1, GJC1, USP41P, BPIFA3, CIB4, PPM1J, MAGEA8, KCTD12, CTSV, FRS3, FGD4, SPATA13, DUSP1, MYCT1, MOB3B, DNMT3B, ZBTB22, RGS10,
MYRIP, OR6A2, MLPH, SLC19A2, SEMA4F, CLDN2, TRIB1, CAP2, CAMK1, NEUROG2, UNC13A, TSPAN18, DNM3, BDKRB1, ATP6V1B1, MCOLN3, PRP4K, WWC1, CYP2A13, SERBP1, GAB2, ABCB1, COL17A1, RYBP, EFNB1,
HES2, MYCL, BMP7, CEP170, C1QL1, GPR83, PSG7, CNTFR, IGSF1, DMRTB1, CEACAM5, CALN1, NUP153, VCAM1, ZNF608, CSMD3, SLC15A1, CELSR2, PTCD3, PHLDA3, CRACDL, COL25A1, RNF152, TAF8, CYP2A6,
PCDHGB4, IDH2, CORO6, UBE2E1, MMP15, GRM7, ST8SIA3, CFAP57, DPYD, SLITRK1, PAWR, CYFIP2, DLL3, SULT1B1, H3C13, WFIKKN2, PLEKHA6, SHF, SLC6A3, REC8, PSG4, DLL1, SYT17, DNAJC15, DKK2,
DAXX, MAGEA9B, NT5M, ELAVL4, ENC1, MAK, TCF4, GPR171, BCOR, KRTAP7-1, NREP, HSD17B12, MATN2, KBTBD11, LYN, PTGIS, NDNF, COL16A1, SNAP91, SORT1, DBH, TSPOAP1, ZRANB1, SVIL, SYNGR1,
PHGDH, FBXO43, OR1A2, GAL, GRPR, MCHR1, TM4SF4, ADORA2A, SMYD3, RUNDC3B

Study: PMC3668636
